GO term: presynaptic actin cytoskeleton
Species: Mus musculus
Database: Gene Ontology annotations
Description: The actin cytoskeleton that is part of a presynapse.
Identifier: GO:0099143
Parent terms: is a actin cytoskeleton; is a presynaptic cytoskeleton
Aspect: cellular component
Evidence codes: IDA direct assay; ISO sequence orthology

Genes annotated directly (2):
- Actg1 (actin, gamma, cytoplasmic 1): is active in, ISO
- Fam107a (family with sequence similarity 107, member A): is active in, IDA (part of glutamatergic synapse; part of hippocampal formation) PMID:21969592
